Structure: fertilized egg
Species: Danio rerio
Database: Alliance of Genome Resources curated wild-type expression
Description: Diploid cell produced by the fusion of sperm cell nucleus and egg cell.
Identifier: ZFA:0005772
Synonyms: zygote 
Parent terms: is a cell
Aspect: zebrafish anatomy

Genes expressed here (10):
- zfyve26 (zinc finger, FYVE domain containing 26): (Zygote:1-cell, RT-PCR) PMID:24967841
- rp2 (RP2 activator of ARL3 GTPase): (Zygote:1-cell, RT-PCR) PMID:26134862
- gba2 (glucosylceramidase beta 2): (Zygote:1-cell, protein function) PMID:31562193
- ight (immunoglobulin heavy constant tau): (Zygote:1-cell, RT-PCR) PMID:33858963; (Zygote:1-cell, western) PMID:33858963
- insrb (insulin receptor b): (Zygote:1-cell, RNA in situ) PMID:26658317
- insra (insulin receptor a): (Zygote:1-cell, RNA in situ) PMID:26658317
- gba1 (glucosylceramidase beta 1): (Zygote:1-cell, protein function) PMID:31562193
- nup214 (nucleoporin 214): (Zygote:1-cell, RT-PCR) PMID:31186352
- ppp4cb (protein phosphatase 4, catalytic subunit b): (Zygote:1-cell, RNA in situ) PMID:22595677
- gdf9 (growth differentiation factor 9): (Zygote:1-cell, RT-PCR) PMID:24967841
